Organism: Canis lupus familiaris
Source: Gene Ontology annotations
Aspect: biological process
Evidence codes: IEA electronic annotation

Genes annotated directly (3):
- FANCM (FA complementation group M): involved in, IEA
- HDAC10 (histone deacetylase 10): involved in, IEA
- RAD54B (RAD54 homolog B): involved in, IEA

Further genes annotated to more specific terms (41):
SLX4, BRME1, FIRRM, PSMC3IP, RNF212B, MSH4, RAD54L, A0A8I3NB52, CNTD1, DMC1, SPO11, FANCD2, MUS81, FIGNL1, TOP2B, ERCC4, HFM1, BRIP1, SYCP1, EME1, RNF212, RAD51C, ANKLE1, RAD51D, ZSWIM7,
ZCWPW1, MEIOB, SNRNP200, RAD51, CENPS, C1orf146, TOP2A, TRIP13, A0A8I3N126, SYCE3, TEX11, C14orf39, A0A8I3P6F9, MSH5, CENPX, CCNB1IP1

GO term: homologous recombination
A DNA recombination process that results in the exchange of an equal amount of genetic material between highly homologous DNA molecules.
Identifier: GO:0035825
Synonyms: interchromosomal DNA recombination; interstrand DNA recombination
Parent terms: is a DNA recombination
Child terms with annotated genes: gene conversion (1); reciprocal homologous recombination (43)
